Organism: Homo sapiens
Source: Harmonizome dataset ENCODE Transcription Factor Targets (part 2 of 4)
Set type: transcription factor
Association: target gene-transcription factor associations by binding of transcription factor near transcription start site of gene
Measurement: transcription factor DNA-binding by ChIP-seq

Genes, continued:
MIR31HG, HAPLN1, MRPS31, EEFSEC, HERC5, GPRC5B, AFAP1, AARS2, LOC441204, KCTD17, ATXN1, HES3, GLIS3, MIR376B, DDX19B, CEPT1, COMMD5, LRRC47, DIP2A, MIR548F5, CHMP2B, BTBD17, NDUFV1, CTBS, FPGS,
LCP1, HMGCS2, MID2, GLOD5, AMPD3, CDKN1A, IRX6, HNRNPC, GUSBP1, MYH7B, MRPL55, CHP1, MIR411, CD2, MIR4449, KBTBD4, EMD, BRCA1, NOP14, ARHGAP44, GDPGP1, CH25H, ESPNP, CYP3A43, MBTPS2,
FEM1C, LRRC8C, MTMR3, GLRA2, MS4A4A, LFNG, HMMR, HUS1, NSG1, AVIL, BPIFB1, CRYZ, CEACAM19, GIN1, LINC00475, C2orf76, ATM, BEX1, HSPBP1, ARHGAP19, ELAVL1, C16orf90, DAPP1, CCL4, GPR148,
LDHAL6B, LOXL2, H3C3, PRORP, CIAO1, ADRM1, SIRAL2, MTMR6, HNMT, DNM1L, HNRNPUL1, ACTA2, LOC148413, NAPSB, MEPE, CST7, NIPSNAP1, KIF1C, GSX2, IFNB1, OC90, LOC728613, GPSM2, NLRP4, DIAPH2,
ATOSB, CFAP65, DECR2, IGF1R, ATP7B, HSPA12A, GHRH, LHFPL3, NUP210L, NAPRT, AJAP1, LHFPL2, CHPF, ERVK13-1, CHST13, MRPL23-AS1, ANKRD20A4P, ATP5ME, FADS1, LOC284009, AKR7A3, CYB5R1, CYTH2, ABCG8, MGME1,
NEFH, KCNRG, BRAT1, HPS3, ERFE, KANSL2, C22orf23, CSF3R, NME1-NME2, DCAF5, NCOA7, KIF26A, BIRC2, COQ10B, LMO3, COX17, KIAA0408, HRC, ORAI1, LPCAT1, H1-3, CDC40, IARS1, FOXM1, CA13,
DENND6A, MIR3978, FAM76B, CTSD, NIPSNAP3B, ARMCX5-GPRASP2, ERCC3, NLK, CREB3L3, OR1F2P, KRTAP10-2, BAMBI, HSPH1, NEK9, GADD45B, CUL3, MIR369, LONRF1, LOC399715, ENO1, FNDC5, NRG1, DCANP1, KIF2A, FAM161B,
C9orf43, MRI1, AOPEP, BORCS7-ASMT, C1QC, MTFR1, KLHL15, NEK1, MIR567, FTHL17, LHCGR, B3GNT9, GPR85, GRPR, TIMM29, CCDC77, LRRC8C-DT, OR1E1, MIR150, SVBP, ITIH1, MYO7A, EMILIN3, CKS1B, MRPL12,
LRRC74A, FAM174C, GOLM2, MPP2, BECN1, GAMT, KISS1R, GET4, HAPLN4, LOC644172, GPHA2, CCN2, MIR4256, NDST2, CLK4, GPRC5C, DNAJC7, FAM24B-CUZD1, HYOU1, NTPCR, CFAP161, GRN, HPCAL4, CHRNA2, LEFTY2,
DCUN1D3, NDUFB10, NEGR1, ENTHD1, DLL3, FAM120A, EVA1A, NAPEPLD, BAG4, IL34, B4GALT7, NACC2, COPE, MAP1S, KLHDC3, FOXO3, MST1, HCN1, AURKB, DCC, HIBADH, MS4A1, NDN, NPHP3, CDC20,
NCEH1, LMNTD1, FXYD3, B3GLCT, CDKL4, ASGR1, NUDT3, DSC2, CLRN2, CALML4, LYZ, CCDC93, ACCSL, LAMTOR3, LRRC42, NAA25, GBP5, ATP6V1G2, HDIP1, LTC4S, CSTF2, MIR4515, BRD10, GJB5, RUBCNL,
CCZ1B, GGACT, FNDC4, OLIG3, LMAN2L, ACBD3, BNIP1, MLST8, CSNK1G2-AS1, EXTL1, MAPKAPK5, MIR1306, CCDC62, FAM228B, IL27, ATE1, MEF2A, FANCC, FIRRM, AGMO, DHRS13, CCN1, AAMP, MIR124-1, GTF3C6,
AP1S1, GBP2, ADCY8, LOC100126784, NEUROD2, COMT, CRYM, GPR61, FBXL8, LY6E-DT, FAM241B, ADRA1B, CLCF1, MIR320A, ANKRD1, DTD1, NCR1, FAM185A, CASP1, NAT8B, HDC, KRT78, CABLES2, CAMKMT, PLPPR3,
BEAN1, DHDH, MIR21, HELZ, LGI3, FLT4, ADGRG6, MRPS23, LOC648987, CAD, AGO2, JHY, DAW1, MAPK3, FBXO45, MIR410, ANXA2, FBXW2, CEP57, DUSP7, LOC389705, MIMT1, MME, HDX, HEPH,
FBXO2, LYSMD4, DNAJC27, NME7, AQP8, GIT1, ANKRD12, MOB3B, MAP3K15, DUSP1, NODAL, HLX, BNC2, MRPL28, DCHS1, HOXD9, DRC1, MIA-RAB4B, MT1H, CEP41, MPZ, COMMD1, NATD1, FDX1, GPR146,
MRPL21, KRT18P55, BRWD3, CAPRIN1, IRGM, AGTPBP1, DEPDC5, EBF4, CSRP3, MRPL17, ARRDC1, HAND1, DUSP16, MRPL36, LINC01011, MAN2C1, APOC4-APOC2, FGFR1, NPTN, MIR541, ITGB1, INGX, RTL8C, EVI5L, MIR376C,
KRTAP21-2, CCP110, LOC100289361, LENG1, MTERF4, MIR200B, NME6, CIBAR1, DTL, FCF1, CT45A1, HDHD5-AS1, DCAF15, ACTRT2, HERC6, ANKS3, DGCR6, DNAJC3, ARHGAP39, C11orf71, DRC7, MFAP2, LOC440117, CCDC71, CPA6,
ARL5A, SHLD1, GLTP, MYOF, ADRA2A, GPS2, BLTP1, ARHGEF25, MIR3924, KLC1, MIR2277, IFT43, NDP, AKAP5, ELMO2, DNAJC13, MIR4659B, CYB5A, MED11, NIPAL4, ARNT2, BOLL, HNRNPA1P10, CDCP2, NACA2,
DGCR8, G6PD, AGPAT4, NLRP14, ACRV1, C1orf50, AHCYL2, ESM1, C5orf63, NTNG2, ATP13A2, CYP4F12, HCG25, FILIP1L, MMS22L, KCNE2, MIR3610, IGF2R, HOXA4, ATXN7L1, LZTS1, ANXA9, CES4A, NCR2, FAM163B,
DNAAF5, MLKL, ARFGAP1, MIR199B, ACSS2, MAD2L1, ADM5, FBP2, MIR378D2, SIRAL1, ETV3, EPS8L2, NPAS1, EBF2, GSTCD, MDH1, ECI2, IMP3, DNAJC5B, CAPN9, LOC100506368, CTF1, NAAA, NTF4, ASB13,
C8B, HTT, RIOX1, ATP6V0E2, DRC3, MGAT5B, MIR3142, MIR4277, AMACR, ORM2, DIP2B, MKS1, CD151, MED12L, GFI1B, LOC100505782, ESRRG, DHRS11, EGFL6, ASB15, GPSM1, GCNT2, ASXL2, INPP4B, HMOX1,
CAMK2D, LACC1, H1-5, CDH22, DDO, LOC100130238, NPM1, LOC339529, DYNC1H1, FHL3, LIN28B, COL8A2, EXD2, ENC1, LORICRIN, DGKZ, ENPP4, CFAP68, CD83, CD248, ATG4B, JAKMIP1, CFAP119, ELK1, NFATC4,
MYO1B, HEPN1, LPAR4, FHL2, FRMD6-AS1, GNAI2, CCDC6, CCDC142, MIR662, AVPR1A, GAS7, MICOS13, ABCB9, OGA, SNORD138, TMEM94, ASIC4, DHX38, CBX3, AKR7A2, FCN1, ARHGAP20, ABHD4, KCNE5, ARL6,
LOC100630923, KHDRBS2, CCDC149, MIR373, CNPY3, MIS18BP1, ANGPTL2, NBPF3, KCNJ2, LINC01558, MIRLET7I, IQCH, FA2H, DDHD1, FJX1, LRFN4, ESD, ACOT1, MIR3926-1, WDCP, CYRIB, ARHGAP5, ARHGEF38, NEURL1B, GAGE4,
DUSP18, MCTS2, CDKN2A-AS1, MT1DP, CNTNAP5, IL17RB, APOA2, BST2, RIMOC1, GDF3, LINC00339, MIR4738, MIR330, CT45A6, CTNND2, GNG12, ATAT1, MIR4645, EHBP1, GPSM3, CFAP45, NDUFB8, GATAD2A, C19orf44, DDX51,
FBXO28, NAP1L4, STN1, CDH2, GEMIN6, LOC100505715, ORM1, CDHR2, LINC00102, ADAMTS17, MINDY3, NUBP2, ABCD2, ARID2, LIPN, GPR83, LOC100132077, NALCN, LOC643387, GPR26, MTG2, H3C8, MUC4, EIF4B, ERMN,
GPR12, MIR4289, NIN, GAK, ERG28, AKR1E2, GPAT3, CT83, LRRC4C, HHAT, OGFRL1, CDH23, FBXO3, CDIP1, COL27A1, HOXA13, BAIAP2, LNX2, EYA1, COTL1, DENND5A, MOCS3, MIR4258, HSD17B7, HEXA-AS1,
NRSN2, ENTPD5, MTARC2, MAP3K2, DUSP26, MIR3908, KRT34, KIFAP3, GPR155, MEAF6, KIF23, MRPL51, FHIP1B, DNAJC14, GPR107, BDH1, CAMSAP2, EYA2, HSD17B11, HSPG2, MIR99B, EDN3, COX6A2, CPXM1, EPGN,
IGF2BP2-AS1, ALKBH6, ANKRD37, NPAT, GFPT1, CA14, DCTD, BMP4, EIF2S3, NAT9, MACROH2A2, ACVR2A, GCNT1, BYSL, FAP, E2F5, ASPHD1, FIGNL1, NDFIP1, KCTD21, MIR146B, APBA3, MPZL1, ATG4A, MAP3K8,
CD300LF, BSG, FBXO32, FPGT, ARFGEF1, SGF29, H4C3, INO80B, METTL17, MYCBP2, MTNAP1, CAMP, FAS, AK5, BARX2, NKD2, LRSAM1, LRRC41, MCOLN3, ARSL, LHFPL5, MIR4784, KLHL3, DYNC2H1, MIR4523,
MAP6, GUCD1, CHI3L1, KRTAP10-4, NDUFC1, FXYD1, OAZ3, BTF3L4, ATAD3B, DCAF16, MZT2B, IL17C, NOTCH3, CNTFR, H4C8, BCL10, CCAR1, NHS, ENTPD2, CPPED1, FCHSD1, CXCL6, DDX31, SLC33A2, ACOX3,
EAPP, EPB41L4A-AS1, LOC729506, ALG13, AK4, EIF4E1B, MAP3K11, COX6B1, INSM2, CHMP4B, ANKFY1, AREL1, CD180, GPR82, CCDC74B, MRPS16, ITGAL, CCDC88A, ANGPTL6, CRLF2, CATSPERB, DCPS, MIR194-2, DHRS7B, LINC00589,
AGR2, BUB3, ACTR1A, FBXO41, FZD6, CAMSAP1, DERA, CCDC90B, CREB5, LOC100289561, LOC100131496, DFFB, NIPSNAP2, BLMH, RTL10, DMRTA1, CLCN2, MIR367, CNTNAP1, OR10S1, CETN3, LRP10, LOC100128398, NOD2, MTMR11,
CPLANE1, CLDN2, ERICH3, NUDT9, MRPL9, LMO1, GGNBP2, GRM3, DGKG, CFAP92, GRM1, EID3, MIR4764, CD300LG, EARS2, CAND1, ABAT, AATF, ALDH4A1, IGSF3, CAPN7, DIO1, MROH1, ANAPC5, BOLA3-DT,
CIDEA, ARHGEF40, CABP7, C11orf86, ABCG5, LEPROT, MMADHC, CHERP, AURKA, MYH16, NICOL1, CTSO, FAM217B, MIR3158-1, NSL1, DPM2, EFHD1, MUM1, DOCK7, MIR19B2, MPZL2, ETV5, ANKRD63, EPM2A, DNMBP,
CDKAL1, HK1, MIR1284, C19orf47, HEXIM1, OPRK1, KLRC4-KLRK1, MIR548J, FAM234A, LHX9, H2AC15, HOXB1, HOXB3, NAA60, H4C5, GATA2, MIR129-2, DDIT3, DYNLRB1, APEH, H19, IPPK, GCGR, ANKRD39, ABLIM2,
NARS2, H3C10, INO80C, APLP1, MIR302C, MIR3202-2, BOD1, CORO7-PAM16, ANO9, GRIA1, MOCS1, AHNAK, ANKRD26P1, ARHGEF12, GLIPR1L2, GRIPAP1, CCDC92, ATXN7L2, ESCO2, FAM120B, IPO7, DDX17, CRTAC1, MIR3176, FH,
BLOC1S1, TENT5D, DYM, CFL1P1, CCDC144CP, ITPKB, NCBP1, MTF2, SLEAR, FKBP1A-SDCBP2, OPN4, FOXA2, CLEC1A, ARMC2, KCNK12, CDC42SE2, DVL3, MIR34B, ESRP1, METTL25, ANP32B, F2RL3, GTF2I, CDCA8, IPO5,
KCNH3, NHLH2, MIR23C, GOT1L1, LOC440434, MBLAC1, MIR4716, DDN, CCHCR1, FAM133B, CBX1, CHD9, LOC100129148, KCNN4, ALKBH4, MIR302B, CD79A, MIR486-1, CRYL1, MBD2, KANK2, GDI2, ARHGAP4, LOC400940, HAL,
PEAK3, ATP13A1, KLHL21, ADAM28, SACK1D, APP, ITIH2, FAM180B, KLHDC7A, MOB4, MSH3, DENND5B, MIR4655, CFL2, MYCL, KCNIP2, GAREM2, ARMCX6, IFRD2, KATNBL1, CHAMP1, MYO18A, CARD6, MUL1, DGKE,
LDLRAD4, NBPF10, CNGA3, HELQ, ACTN2, FAM13A, H3C12, AVPR1B, ERVV-2, HPSE, EPB42, L3MBTL2, ANKRD35, MRPS33, EPG5, AGPAT5, CENPA, GTF2E2, MARCKS, KCNC1, MANEAL, MIR4792, ADGRF3, MIR3928, ETV1,
NOM1, NREP, KIAA0753, NPR3, MXD4, BDNF-AS, LOC145845, C1orf54, FHL1, CYBA, EEIG1, MIR219A1, MAP10, DUSP6, ADARB2-AS1, CBLIF, LPP, COL11A1, LDHC, BACC1, DOCK2, MRPS27, FLI1, GCK, DPYS,
ALDH1A3, DPY19L2P2, DTX4, CARD11, ATP2A2, ARSF, KY, C18orf54, CR2, IFT57, ARL6IP6, MIR614, NDEL1, IL17RD, GORASP1, APOBEC3D, CTNNA1, POGLUT3, METTL3, DSCAML1, GRIN2D, ELMOD1, MGRN1, ATP5MC3, MMAB,
MYLK2, GCOM1, BBOF1, KRT19P2, COL23A1, ERAL1, OPRM1, LOC729966, MIR320B2, COX6C, BRD3OS, CDK9, DEFB115, EPHA1, LTBP2, CXCL5, CXCR2, FURIN, GAN, CYB561D2, MIR648, APOA5, ASMT, BRSK2, ADGRE5,
JUN, MIR3197, LCE3A, DDAH2, ITIH5, DCTN5, MTTP, GLIPR2, ARHGEF11, COLGALT1, MTHFR, MAP3K13, GALR1, NAP1L1, BAGE3, QTMAN, LGALS1, ATR, EEF2KMT, ELANE, MIR3687-1, H1-0, MPZL3, LOC100132352, LINC00482,
CNOT7, ARHGDIG, LRRC75A, FGF19, COA1, MIR137, DDX19A, CFAP46, CREBBP, KLC3, GTF2H2, LRPPRC, FKBP8, MIR3155B, ARFGEF3, NDUFS1, GNPTAB, PLPPR5, CD9, CA4, HS1BP3, FLJ21408, MAPK13, CHEK2, INKA1,
CAMK1D, ASB2, MIR642B, ERI2, LOC728743, AMIGO2, FAM167A, DDX12P, LINC01554, HAPSTR1, ING3, EPHB6, ANGPTL8, CD320, INHBA, ELP3, ANO5, NXPH2, ADIG, GCAT, HNF1B, GPR18, GUSBP11, IDH3G, DARS1,
CHN1, CCDC170, ATP11A, HNRNPUL2, CLPP, MAP2K1, FOLR3, GFPT2, HACD4, SHLD2, H3C7, CNR1, HSCB, ATP6V1A, INTS6, MIR3614, AMIGO1, ICMT, ASCC3, AFMID, MRPS26, DIP2C, GPR37, NOLC1, NMB,
ERCC6L2, MAGT1, MIA3, MIR4521, IQSEC1, BLOC1S5-TXNDC5, CENPM, H2AC21, FAM47E-STBD1, MPLKIP, ANKRD23, APBB3, ABCD3, MIR3065, DLX2, LOC100130093, CALCB, IRAK4, IDH1, SELENOI, HERPUD1, C11orf91, FAM131B, ERI3, CLDN25,
TEKTIP1, CEP162, ARL3, FRMD8, EVA1B, CPAP, COQ4, H1-9P, CES2, DMAC2L, GPATCH4, HNRNPA1, NPHP3-AS1, ATG3, CCT4, FIZ1, BORA, C16orf89, H4C16, ANKRD45, NPEPPS, BDH2, VPS50, LPIN1, NOXO1,
FMR1NB, LIMS1, KCTD13, LMAN1, CALCOCO1, CNOT3, IRAK3, MYO9A, FAM120A2P, A1BG, LDHB, LYPD1, HEY2, LAMTOR1, NAALADL1, HCFC2, NCDN, EMC9, IGF2, METTL5, METTL21A, MIR4420, LOC100288911, JDP2, FKBP1A,
CKLF, LOC100507577, CYB561A3, BEX4, NMU, IFNGR1, ABITRAM, HOMER3, LRRN2, LOC100507217, DZIP3, BNIPL, HRH2, CCR1, COPZ2, CHCT1, LRRC71, ACTL6B, AP3D1, C2orf72, HAS2-AS1, LOC338963, FAHD1, CDKL5, CMC4,
GRB10, LINC00173, H2AC17, C22orf15, CFAP53, LOC100132215, MAP3K5, ATXN2L, DBT, CERS4, BMF, NUAK1, MIR153-1, MRPL39, LDHD, KLHDC10, HYAL3, EWSAT1, ALOX5AP, AQP1, DDX5, CLSTN3, ALDH3B1, CXorf58, FMN1,
MIR4470, LGI2, LCE4A, MYO1E, MEIS2, ORC4, ONECUT2, ELOVL5, FLJ42393, IGSF9, RETREG2, BAX, ARHGAP5-AS1, MIR296, CYTH3, LARGE2, C2orf42, CBLN4, SLX9, MDGA2, MIR4466, CALHM3, LOC202181, GATA1, NDUFAF4,
KAT8, LOC100129027, MYOG, NDUFS8, ODAD2, LIPE, GFOD1, ATP6V0B, CRMP1, CYP27C1, DZIP1, DNER, KREMEN1, ACSM5, IRF4, LOC100133091, NES, NIPA2, MICAL3, CADM3, MIR4482, MIR1234, FYTTD1, ATXN10, CHP2,
NVL, CDA, DAZAP1, LOC100505549, MAGEB10, NOL6, LEF1, ELAC1, MIIP, GPR55, CCDC51, DNAJC18, AHDC1, BIRC5, MIR9-2, AMMECR1, MIR1226, CTNND1, H2AC8, KCND3, CLDN4, LIPG, GPR137B, DNAH3, LOC100128239,
CBLL1, LINC00518, KCNS2, KCTD14, B4GALT6, ELAVL3, H4C1, IL1A, CABCOCO1, MIR26B, ACOXL, COMMD6, ACO2, RETREG3, NEDD4L, LRTM2, MIR935, FCGBP, NUCB1, CDC25C, GYG1, KCNA3, HMGB3, SACK1F, GRAMD1C,
OTULINL, GRHPR, DYNLL1, ABHD1, CDX2, DOLPP1, C1orf87, FAM86FP, CEP104, KRCC1, AAAS, MIR152, TOP6BL, CHST9, ACSS1, MIR557, ANKRD33B, NKX6-3, MIR10A, B2M, SHFL, NRDE2, DNAH14, MYG1, TMEM131L,
CENPE, MRPL37, COQ8B, NPW, ANXA13, GIMAP4, GABARAPL2, FAM221B, LOC389033, KCNT1, DDA1, LMTK3, MSL3B, DDX27, BTN2A2, DMXL1, HSPA14, GJB1, GALC, MAST1, FLT3, EFHD2, NAGA, NRP1, HTR2A,
EGR1, LOC400958, MIR937, MIR31, CENPP, LRRC40, DPF1, CHD5, CCDC180, CBFA2T2, HEBP1, IRAK1BP1, CTSA, KRT6A, ENDOG, BIRC3, ANTKMT, IL12A, ARMC5, NEFM, BOK, H4C4, DHRS12, KDSR, ELOF1,
ARMC10, MYF6, CEACAM6, LTBR, MIR4739, LOC100507250, CALCA, ZSWIM9, EPC2, EIF4G1, NGF, KPNA7, DLAT, ANAPC11, CPT1C, ABHD6, BSPRY, MAP1LC3B2, DMWD, MED31, CFD, CSF3, OR2F2, KANSL1, CPA3,
GRIN3A, HIC2, CNIH1, HMHB1, HOXD11, C1orf94, CHID1, CCDC83, ERBIN, BCKDHB, NME3, FLVCR1-DT, MIR4773-2, MATN4, MICOS10, GOLGA5, GALNT18, C8orf48, KDM4C, KLHL32, CLEC3B, ATIC, EXO1, EME2, LOC646626,
CD81, ABHD14B, CCK, GALNT9, OR4E2, LOC100505478, IFT22, ACVR1C, MIR429, CRIP3, NUDT7, NR2C2AP, ADIPOR2, HOXC13, MYOCD, C18orf32, JAK3, BTBD2, GDNF, KDM5C, ADCYAP1R1, GANAB, GTF2F2, CLCN5, EIF4E2,
MIR3660, FBXL12, NAB2, GFI1, ATAD5, DDX10, ADAMTS3, CAPSL, LUC7L3, DR1, MTHFD2L, CRYGN, DNPEP, DRAM2, GPHRA, DNAAF2, DDX60L, FAM86B2, NUMBL, EPX, CHAC2, IDUA, MPDU1, CXCL3, PUM3,
ACAD11, NUBP1, NCCRP1, MALT1, GNAI3, LOC100379224, MYORG, NHLRC1, EFCAB7, MOCOS, ALG5, LINC00323, NEBL, ASIC3, ODAD3, BBS5, MBD5, LOC729609, MIR4666A, HOXA10-HOXA9, ABCF2, ADAT1, DUOX1, ITM2C, APTX,
DEPDC7, ARL1, NSMCE4A, GLB1L2, LGALS8-AS1, MARVELD2, MYBPHL, GRID2IP, MED4, GABARAPL1, MIR647, NUP50, FRMD1, GRIA3, CCDC175, DTWD2, BCAS2, MIR3661, MRAS, FLJ16779, LINC00309, NAMPT, EML3, BEND4, MBL2,
NEDD1, H2AC16, MARCHF10, CEACAM22P, EDN2, FAM124B, MAP1LC3C, MIR215, CRABP2, COQ8A, MIR1253, ECHDC2, MED12, KCNAB3, MIR612, KLK6, MTMR7, CCDC138, CUL2, HMGCS1, BOC, MIR365B, HAVCR1, IGSF23, DHX34,
CDIN1, GPATCH1, MIR4767, FBXL19, FBXL7, HSPB7, GH1, GTF3C5, OIP5-AS1, MERTK, GPNMB, CACNG7, FAR1, MFF, ENPP2, CA8, GXYLT1, CASC3, ANKRD55, MTHFS, DNAJB11, HMGA1, MOB3A, IBA57, GLT1D1,
MYOM3, GALNT10, NSD1, HULC, CEP44, INPP5K, MIR4677, HSP90AA1, F5, DYRK3, C1QB, DPY19L2P4, SACK1H, MMP21, FGA, OLIG2, MED7, MST1P2, FUZ, CDKL1, GNE, BRAF, G0S2, EEF1DP3, COG8,
ELN, LLPH, LOC100128076, ABCA8, C12orf57, GALNT4, CITED2, C5AR2, CCDC178, MED24, MIR554, GOLGA2, CISH, CIB4, OGFR, CBR1, MFAP3L, INTS3, NRTN, NLRP1, GOT1, GLE1, NACAD, EFR3B, CHRDL1,
BZW2, EBI3, GNL1, LINC00472, FAM53B, KAT2B, CEACAM5, MIR2116, NDUFS6, COIL, L1CAM, LYRM9, MIXL1, HRH1, EPHA4, ADAP2, KCNG1, C9orf85, MED9, BORCS6, BSND, ERCC5, MARK4, ICAM5, COMMD7,
BRD7, GNA11, GPATCH2, CRYBG2, NDUFS2, MIR3147, MYADML2, LOC100506844, LOC100129138, BCAS3, NOTCH2NLA, CDON, NAPG, MANSC1, MIR3187, LRRC57, AGBL2, B3GNT1, VCF2, ABHD14A-ACY1, LRCH4, CYP26C1, ITGA2, KLRC2, HDAC11,
DPAGT1, BCAN, HTRA1, CFAP90, HDAC10, DPM1, DCLRE1C, NPPA-AS1, CLIP4, LAMP5, LCN6, DOCK8-AS1, NCF4, NRN1L, FCHO2, MCM2, DNAH12, GON7, EMC4, FZR1, MIR641, MTIF2, ALDH6A1, LOC727710, ENTPD8,
GPM6A, LOC285740, HPDL, CGNL1, CDCA7L, ZFTRAF1, NAT8, CDC42EP3, ATP10D, MIR4649, AGRN, MIR124-2, MIDN, PRECSIT, LOC283683, LGI4, JPH3, ANKRD26, EIF5A, CD28, LRRC8B, MIR499A, HHEX, GRINA, NLRC3,
MYPN, CCDC85B, NFE2L2, CGRRF1, MIR4787, MIRLET7A3, DUSP2, FAM227B, ACADL, MRGPRG, FYB1, HCLS1, CCNT1, IFI6, IER3, EFNB1, ADAMTSL4, DKKL1, NUDCD1, MRPL16, MIR4309, CDPF1, EDC4, C1RL-AS1, ASZ1,
EIF2B1, GPC5, MKRN3, MAML3, AP3M1, CPM, CLPTM1, LOC100288748, CSNK1G1, KLHL29, EVC2, BMPER, MAP6D1, LEKR1, KIF27, GPR19, ALDOA, MIR663B, DCTN3, NXPE3, GPAA1, GDAP1L1, ATP11B, CHIT1, ITGA4,
EPN2, ETHE1, DDX47, HHIPL2, CTSV, IST1, NRARP, MIR3907, MCEMP1, B3GAT3, CROCC, DHX40, IRAG1-AS1, INSL4, H2BW2, CASP3, NEO1, NSG2, CMTM2, GJB6, LOC286190, ADRB3, PLAAT2, HOXA7, AHI1,
CD226, DCUN1D2, HAND2-AS1, HIF1AN, VIRMA, LOC100131691, MIR3918, TMEM132E-DT, CIRBP-AS1, NDUFA7, HP1BP3, GSX1, NMD3, JUP, GCC2, NOL10, GLRX2, ALAD, ADORA2A-AS1, GABRD, AK7, ACD, GUSBP2, FHAD1, CDC20B,
E2F4, BTF3P11, MIR583, ENO1-AS1, NAA50, IRF7, JAM2, CARD14, MRPL2, BIN2, LIFR, SLIRP-OT1, HGFAC, CD46, DNTTIP1, IER2, CHDH, KDM6B, COPZ1, LY6E, MIR3689D1, MYC, MRPL22, POFUT4, GDA,
CHST12, ADAMTS20, C18ORF21, MCM3AP-AS1, ARID5B, DNAJC11, LOC284648, GNG2, NTF3, ARHGAP18, CD7, EFCAB14, GALNT5, HOXC4, CACNA1B, LMOD3, LOC284023, LINC02716, MIR4744, C20orf173, MRTFB, H2AC20, C1QL2, DDX3X, HRK,
MFSD2A, MFAP4, C1R, CCDC102B, DYNC2LI1, CASS4, MATCAP1, MAGOHB, AGAP2, ENKD1, DCAF13, ID3, HMG20B, GPANK1, CHKB-CPT1B, MXD1, LRMDA, NINJ2, CXXC4, MITD1, CTTNBP2, C5orf24, FNIP1, FMNL1, ACP6,
FUBP1, LINC00114, ENPP7, CES3, FAM168A, HSD17B2, ABCA4, FARP2, ABCC13, NFIL3, MIR600, KCTD12, LNPK, FBXO48, ARL6IP5, MS4A10, LRP11, LOC648691, AMD1P2, NUDT10, ARL8A, CORO6, LATS1, KCTD16, CCDC78,
B3GNT3, MEOX1, ANKMY2, ARHGEF10, HACD2, MIR449B, GSTM2, ATP1B1, KIAA1614, ENO4, LCN10, ADAMTS9-AS2, ATG13, COL6A2, EIF4E, ITFG1, GJC3, ARL2BP, ZNF875, LIAT1, ELF3, CGB8, CIART, MTFMT, FTSJ1,
METTL23, HNRNPDL, OR52J3, B4GALT5, LNX1, KRTAP2-4, CXXC1, DNAJA4, CLECL1, EDF1, MPC1, IRX2-DT, ERCC8, SLC60A1, AAR2, MBNL3, KXD1, NOP10, NOC4L, LOC643406, EMC6, NEIL2, ARID4A, DGCR6L, FASTKD3,
NXNL2, MARCHF3, ABCF3, CEMIP, MIR4269, MOV10, ANKRD28, CCKBR, LOC100507194, GLRA4, GSTM4, NT5DC2, GFOD2, CGGBP1, DPYSL2, MIR3648-1, GRM4, ACTL7A, LOC388942, MVB12A, HIGD2B, MIR3141, NELFE, CIB2, CKAP2,
HCCAT5, MBOAT2, LINC00619, DHX58, NT5E, ABHD2, HECW1, HM13, D2HGDH, HES1, FAM193B, MAPK8IP1, CYP26A1, CDKN2D, CNOT4, MIR1236, EEF1E1-BLOC1S5, CDKN2B, NRBP1, CD164L2, MIR3960, CCDC124, MIR340, NFKBIA, AGPAT2,
MEFV, HACE1, CNIH3, CDC25A, CASC15, CCDC61, ANXA5, CENPW, DMRTA2, KLF13, ANKDD1A, MIR4304, AQP7, CDC42EP5, NDUFAF3, BOK-AS1, INSR, HYDIN, CCS, OR52M1, CHRAC1, FANCB, CCDC8, MIR3936, EEF1AKMT2,
CHRNA1, APOL6, HTR4, G6PC3, MYOM2, ANTXR2, FBXL18, DDX3Y, LINC00596, GRIK3, LOC100129083, KLHL12, MC4R, NXT1, LINC00313, MRNIP, LOC100130987, ATP6AP2, NFIB, APOC1, HTR2C, ALKBH1, ZNF473CR, LIMD2, ETFRF1,
ARSD, DYRK2, ANKRD36, MAFG-AS1, ADCY4, PVALEF, NEUROG3, APBB1IP, DPP3, CARS1, NR5A2, HSPA4L, TMEM272, H3C2, GPT, KIFC3, AKIP1, OR5M11, DRD3, MIR4726, IL17B, EXD3, LINC00112, CCRL2, CSNK2B,
NTRK3, MAMDC2, GUCY1A2, CHAF1A, MOSMO, ILF2, COL4A6, NRADDP, GPR139, GUCY1B1, FLOT2, AGMAT, HCN4, LOC339874, CABYR, MFGE8, IL18, DCTN6, LCN12, MCCC2, LRFN2, MAF1, CD3G, COX7C, FAAP100,
DERL3, MOB1B, CD80, GNGT1, H3C11, LINC00293, BAZ2B, MAMLD1, CRY2, COG3, CCDC87, FADS3, MIR1252, LINC01599, GAL, GDPD2, MIR2276, MIR4725, MIR4734, ERP29, DGAT1, LYPD6, DEPTOR, CFAP95, CHMP1A,
CCDC152, CT62, IL18RAP, CCSER2, DNM3, GOLGA8A, KIZ, NAT14, NPR2, LOC644189, MRPL45, EML5, COPS4, NUDT16L2P, DNAJC25, MIR202, MRGPRG-AS1, FGF7, IGSF1, KAZALD1, MYH7, BCL2L2, MARCHF5, OPTN, EBAG9,
GID4, CATSPERD, NOS2, LRRC45, CCL27, IL6, MIF, MIR3184, GAS1, EDA2R, COPB2, FLCN, GMPR2, CUZD1, KLK10, NPTXR, NCOA2, OLIG1, MROH7-TTC4, BCAT1, CPLX1, FMN2, ACSL6, MIR4664, NCAPG,
FNDC10, F11R, CERKL, AGO3, FGF21, CDC14B, ERLIN1, CLIC2, CASP7, NMS, EXOSC4, ANO3, FAM219B, NEDD8-MDP1, MMP2, CD3D, GIT2, NAPSA, FZD1, CRLS1, DLD, DENND1B, LHX5, HDHD3, MIR623,
CSNK1G3, ABHD5, LRRN4CL, ELAVL4, GPR160, INF2, MBIP, NKX2-1, RUMY1, NDUFC2-KCTD14, MIR185, ABCB10, ATP5MF-PTCD1, COX16, METAP1, COL19A1, NDUFB6, CLBA1, CRYBB2P1, GCSAM, HSPA13, H6PD, CAPZB, CCBE1, KPNA5,
DBIL5P, GCSAML, DUSP21, MAFF, MAP2K5, BLOC1S5, MIR93, AIP, HLA-DQB1, HBB, GAP43, FXYD6, ATMIN, ARHGAP25, ABL1, INPP5B, LUC7L2, OCEL1, LCMT2, BORCS8-MEF2B, MLYCD, EMX2, NUP153, COBLL1, EP400P1,
AZIN1, KCNMB3, MKI67, NOA1, ANKS6, C7orf25, FGF22, CLNK, CDK5R1, CYTOR, FZD2, CELSR1, MTCH1, KIF13B, MIR659, BEGAIN, DNAJC8, EIF2B3, MIR3148, EML6, DROSHA, MIR4692, LOC100506585, ASGR2, GPD1L,
GFRA1, KBTBD11, FXN, ARL4D, ACLY, NACA4P, LRRTM3, CYP4V2, LY75-CD302, AK2, GPR15, ASB5, NME5, NTRK2, BDKRB1, CD58, BCLAF3, NGFR, ALDH1L1, NICN1, NFIC, KATNAL2, HOXC6, C1RL, ARF5,
MYL9, HLF, ADAM8, DBNDD2, KCNMB4, ABHD15, MRPL11, KIAA1958, AFTPH, CIAO2B, MIRLET7D, DNAH1, DLX5, IL13RA1, ADA, GAB3, MIR3678, ERLIN2, ADPRH, TENT5A, OR8G2P, FSCN2, DVL2, LOC100130992, CSNK1D,
ENTREP1, MIR3186, FANCG, LOC646938, LAS1L, BSCL2, MIR23B, AAGAB, FAM120C, FANCM, OR1L3, CD2BP2, CORIN, MIR4285, MIR548AD, NUP43, EPB41L1, FAM156A, HOTTIP, GSTT1, DDX53, DLEU2, CCNG2, LOC100287015, GPR39,
ACOT11, MMS19, AFG3L1P, MRPL41, CREB3L4, MTUS1, MSH2, HOXC12, GBX1, FASTKD5, LMBR1, LINC03033, NUB1, ESPN, OR6W1P, HMCES, HUNK, NOL11, ING5, ADAM30, CXCL1, AKR1B10, GOSR2, KCNJ18, COX15,
GZMM, GLUD2, AARSD1, MFSD6L, IMP4, KANK1, EVI5, AK8, KLF4, HRH3, MFSD12, NBEAL2, KRT80, CECR7, ADAD2, GAGE2C, ABCF1, AP2A1, MAPKAPK5-AS1, NAT16, DUSP13B, KCNH1, CPEB2, CCNQ, MRPL49,
FUT9, NDUFA3, H2AC12, CEP135, HTATSF1, MLF2, FBXO11, LOC100289495, NDUFA6, FUBP3, C15orf62, BRIX1, MAT2A, C9orf50, LYZL6, BHLHE22, C6orf141, NCF2, CXorf38, ADCK1, FRZB, BCL7A, MIR3935, LOC100506178, FLYWCH2,
LCK, KLHDC4, ARHGEF9, ELP6, SAMTOR, GOLGA4, AP1M1, FAM81B, DNM2, GTF3C3, B4GALNT2, MISP, ARHGAP6, ART1, DDX54, KRT8P41, DESI1, ADD2, ANKRD65, DDX18, BASP1, HERC4, DHX36, AGBL4, LOC100128176,
KIAA0040, SELENOH, LRRIQ3, CATSPER3, ALOX15P1, FKBP5, MIR1538, CFAP221, IL6R, GPC4, BMP8A, NEURL1, HPN, CIB1, NFRKB, CTNNB1, LYVE1, DSP, ESPL1, KCNQ4, IMMT, GRIA2, MDP1, ACSM6, ACOT12,
HAMP, CEBPZ, NADSYN1, EIF1B, BMX, NHSL1, CAPN10, LOC100130899, AEBP2, DMTF1, CHFR, H1-10-AS1, CYGB, MED21, HOXD8, ETS1, CCDC63, ARHGAP30, FOXL1, LOC100507373, LOC100288846, FLJ45513, MIR100HG, CFAP58, NCK1,
ASIC1, GPR27, FANCI, GPR176, PCOTH, MLPH, CERS5, NUP42, ALDH5A1, ARRDC1-AS1, MIR3618, MED17, DCT, AP1M2, CHRNB2, PABIR3, RIDA, CDH16, MXRA5, IL20RB, GRIK2, MAP2, CEND1, DOCK9, FAM3C,
HPX, DCAF17, GSC2, CFAP206, KIF3A, FN3KRP, IQCK, DCLK1, NBPF1, MAP3K21, C8orf34, MOAP1, BRSK1, GSC, NALF2, MED23, DLG4, ECSIT, MIR4712, A2ML1, AZIN2, KBTBD13, TMEM277P, NPRL2, MEG8,
NDUFAF7, DCBLD1, FBRSL1, ANKRD19P, GSTM5, EMILIN2, GGA2, DNAJC1, ADAT2, MARCHF8, GUCA1B, DIRC3, MICALL2, COLCA1, DDX43, LOC440700, RESF1, ARID4B, CLUL1, CSGALNACT2, KCTD20, CAV1, H2AC4, EMC7, ASNSD1

Gene set: MAX
MYC associated factor X. The protein encoded by this gene is a member of the basic helix-loop-helix leucine zipper (bHLHZ) family of transcription factors. It is able to form homodimers and heterodimers with other family members, which include Mad, Mxi1 and Myc. Myc is an oncoprotein implicated in cell proliferation, differentiation and apoptosis. The homodimers and heterodimers compete for a common DNA target site (the E box) and rearrangement among these dimer forms provides a complex system of transcriptional regulation. Mutations of this gene have been reported to be associated with hereditary pheochromocytoma. A pseudogene of this gene is located on the long arm of chromosome 7. Alternative splicing results in multiple transcript variants. [provided by RefSeq, Aug 2012] (NCBI Entrez Gene Database, 4149)
Link: http://www.ncbi.nlm.nih.gov/gene/4149
